# fucosidosis

Organism: Rattus norvegicus
Source: Rat Genome Database disease ontology annotations
Evidence codes: ISO sequence orthology; ISS sequence or structural similarity

An autosomal recessive lysosomal storage disease caused by a deficiency of ALPHA-L-FUCOSIDASE activity resulting in an accumulation of fucose containing SPHINGOLIPIDS; GLYCOPROTEINS, and mucopolysaccharides (GLYCOSAMINOGLYCANS) in lysosomes. The infantile form (type I) features psychomotor deterioration, MUSCLE SPASTICITY, coarse facial features, growth retardation, skeletal abnormalities, visceromegaly, SEIZURES, recurrent infections, and MACROGLOSSIA, with death occurring in the first decade of life. Juvenile fucosidosis (type II) is the more common variant and features a slowly progressive decline in neurologic function and angiokeratoma corporis diffusum. Type II survival may be through the fourth decade of life. (From Menkes, Textbook of Child Neurology, 5th ed, p87; Am J Med Genet 1991 Jan;38(1):111-31)

Genes annotated directly (2):
- Dcx (doublecortin): ISO from ClinVar PMID:25741868
- Fuca1 (alpha-L-fucosidase 1): ISO from CTD; ISO from OMIM; ISO from ClinVar PMID:10094192; 2 more

Identifier: DOID:14500
Synonyms: A-fucosidase deficiency; alpha-fucosidase deficiency; alpha Fucosidase Deficiency Disease; alpha-Fucosidase Deficiency Diseases; alpha-L-Fucosidase Deficiency; alpha L Fucosidase Deficiency Disease
Parent terms: is a carbohydrate metabolic disorder; is a Lysosomal Storage Diseases, Nervous System
